# DNA topological change

Organism: Bos taurus
Source: Gene Ontology annotations
Aspect: biological process
Evidence codes: IBA biological aspect of ancestor; IDA direct assay; IEA electronic annotation; ISS sequence or structural similarity

The process in which a transformation is induced in the topological structure of a double-stranded DNA helix, resulting in a change in linking number.

Genes annotated directly (4):
- HMGB2 (high mobility group box 2): involved in, IDA PMID:8461290; IEA
- TOP3B (DNA topoisomerase III beta): involved in, IEA; IBA
- HMGB1 (high mobility group box 1): involved in, IDA PMID:8461290
- ERCC3 (ERCC excision repair 3, TFIIH core complex helicase subunit): involved in, ISS; IEA

Genes annotated directly: involved in, IEA (5):
- TOP3A (DNA topoisomerase III alpha)
- E1BMK2
- TOP2A (DNA topoisomerase II alpha)
- TOP1 (DNA topoisomerase I)
- TOP2B (DNA topoisomerase II beta)

Identifier: GO:0006265
Parent terms: is a DNA metabolic process; is a DNA conformation change
